# FOXD4L1 (forkhead box D4 like 1)

Organism: Homo sapiens
Source: ChEA3 tissue library, other lower GI
Content: genes co-expressed with the factor in samples of this tissue

Co-expressed genes (300):
CTD-2014N11.1, KRT19P3, CCT8L2, OR4D1, CABP5, HMGB1P38, AC007390.4, BRIX1P1, RP11-795H16.2, SMCP, VTI1BP1, RP11-54D18.4, PHB1P5, RP11-822E23.4, C11orf91, DUSP21, RP11-477G18.2, BCLAF1P1, NPM1P18, RPL7AP26, RP11-1166P10.7, RPL5P32, RP11-325P15.2, AP000354.2, FIMP1,
KRTAP5-1, RP11-307E17.9, ATP5MC1P4, UROC1, TAFA3, SP7, RPL12P23, MTATP6P3, EIF3FP3, SLC25A6P4, RP11-278L15.3, RP11-681N23.1, EIF5AP4, RP11-185N2.1, RP11-346D6.4, RP11-566K19.8, AC079781.8, TERB2, RP11-1109M24.13, HNRNPCL4, RPL18AP8, RP11-69M1.3, RP11-8J23.1, RP11-15H20.2, RPL30P12,
SLC31A1P1, RP11-109N23.6, HMGB3P12, GNAT2, SEPTIN7P5, FOXD4L6, RP11-325E5.4, AC009414.1, RPL23AP44, SPATC1, RP11-134F2.7, AC002366.3, HBQ1, RPL35AP32, RP11-118H4.1, RP11-21C4.4, RP3-323K23.3, HNRNPA1P12, CEND1, SPMIP7, RP11-757H14.2, CXorf65, RP11-366I13.3, SRSF10P1, RP11-448G4.2,
CTC-512J14.7, RPL7P21, EIF4A1P9, AC008155.1, RP13-1032I1.10, RP11-734J24.1, MYO5BP2, GOLGA8VP, CTD-2290C23.1, CAND2, C16orf82, RP3-445O10.1, H2AC7, RP11-259F16.3, UPF3AP2, UBE2F, U91328.2, SERPINB11, CRABP1, RP11-548K23.11, RPL21P131, GSC, TCEAL6, P2RX6P, ZC4H2,
RPL7P7, TAX1BP3, FAHD2B, CFC1B, CYP2D8P, RAB33A, GS1-184P14.2, RP11-829H16.2, GRIN2C, RPL35AP33, ENTREP2, PTP4A2P1, DPRXP4, TMEM35A, PMS2P5, NPR2, AK6P2, YKT6, UPK2, AC008268.2, AC009336.19, RP1-169K13.3, DUX4L26, RPSAP66, KCNE2,
GPHA2, CBLN1, IFITM5, OR7A19P, ACTG1P21, ELFN1, RP11-156P1.2, HNRNPA1P57, ADORA1, GEMIN8P4, DCAF13P3, AC018755.16, UBE2CP3, RP11-397E7.2, HSPD1P1, RP11-747H12.5, RP11-15B17.2, PHYHIP, MDGA1, OR7E29P, ADRA1B, TNFRSF18, LURAP1, AIMP1P1, MT1HL1,
PPIAP2, SLC17A7, EMBP1, PCMT1, RP11-78H18.2, HMGA1P2, FTOP1, LINC02881, OBSCN-AS1, SLC66A1, NFE2, USP17L2, POLR3D, PBX4, GBP7, RPL18AP16, RPL23AP83, AC017035.2, CRMP1, UBA52P7, CCDC169-SOHLH2, ZNF275, EFCAB3, CTC-444N24.9, TFAP2E,
CSTA, KRT37, FHP1, RPL17P20, AC083899.3, MRGPRF, RCOR2, TULP1, RPS19, GAPDHP21, SRP9P1, RP11-451F14.1, HEYL, NGF, RAMAC, NCDN, ATG3, RP11-420H19.3, YAE1, ACTG1P11, ACTG1P2, RP11-311D14.1, RPS26P13, RP11-715L17.1, ATF4P4,
GOLGA6L3P, FRG2C, AURKC, SHC2, EGFL6, RP11-12A20.6, HMGN1P15, RPL3P10, SHISA4, RPL35AP21, GPC2, LYRM9, ALG1L6P, E2F1, VSIG10L, NPM1P14, RP11-112N23.1, HMGB2P1, RPL6P8, TTLL11, CTD-2369P2.10, ACTG1P12, RP11-97O12.3, RP11-844G16.1, UBE2L6,
RP11-459A10.1, RPUSD4, LINGO1, PROB1, SMIM11B, GINS2, DDX11L5, TULP3, ABC13-47656900H15.1, CIAPIN1, SPTBN4, PLGRKT, CDR2L, RP11-480G7.2, CTA-242H14.1, RPL35AP3, BANF1P3, IBSP, SNX19P2, FAM86EP, RP11-73M18.2, PINLYP, CYP2A7, C17orf58, RHOD,
STING1, EEF1GP3, MRPL10, DKKL1, CIB4, DPH5, MEX3A, ZBTB49, KRTAP5-9, MMP24, ABHD8, FNDC8, BBS4, SPINDOC, SNN, HCG4B, KLK4, RPS26P2, RPL21P8, USB1, ZNF815P, EPDR1, RACK1, KIF3C, KLK14,
CCNJL, RPS6P22, ANKRD36BP2, AVEN, RPL5P28, VMO1, RPS3AP5, MSRA, RARA, GARIN5A, MGP, RASL11A, DOK7, ATP1B2, RXRB, SNW1, COL6A4P2, TSR2, PDLIM1P1, AARS1, CDKN2C, TMEM74B, NECAP2, ADAMTS10, PNPLA3
